Relations of Homo sapiens SARNP in MSigDB transcription factor motif sets, through Pathway Commons

SARNP has its expression controlled by AR; ATF2; CEBPA; CEBPB; CEBPD; CREB1; CRX; ESR1; ESRRA; ETS2; FOXM1; JUN; NFIL3; NKX2-1; RORA; SP1; TCF3; VDR; ZEB1.